Gene set: exonucleolytic trimming involved in rRNA processing (GO:0000459)
Species: Caenorhabditis elegans
Database: WormEnrichr library Coexpression Predicted GO Biological Process 2018
Set type: genes predicted for the term from their co-expression with genes already linked to it

Genes (41):
apc-10, ari-1.4, B0336.13, blos-4, bud-31, ccnk-1, com-1, crn-1, cyn-10, dscc-1, dxbp-1, fem-3, gfl-1, H35B03.2, inx-22, let-49, lin-52, lin-54, lsm-1, mdt-20, mrg-1, pen-2, pmlr-1, popl-4, prel-1,
psf-1, psf-2, rad-51, rde-4, rfc-3, rsp-5, spr-2, ssup-72, sut-6, taf-13, taf-6.1, tbp-1, tdpt-1, tipn-1, Y49F6B.9, zhit-1
